GO term: lysozyme activity
Species: Mus musculus
Database: Gene Ontology annotations
Description: Catalysis of the hydrolysis of the beta-(1->4) linkages between N-acetylmuramic acid and N-acetyl-D-glucosamine residues in a peptidoglycan.
Identifier: GO:0003796
Synonyms: 1,4-N-acetylmuramidase activity; mucopeptide glucohydrolase activity; mucopeptide N-acetylmuramoylhydrolase activity; muramidase activity; N,O-diacetylmuramidase activity
Parent terms: is a hydrolase activity, hydrolyzing O-glycosyl compounds; is a peptidoglycan muralytic activity
Aspect: molecular function
Evidence codes: IBA biological aspect of ancestor; IDA direct assay; IEA electronic annotation; ISO sequence orthology

Genes annotated directly (7):
- Lalba (lactalbumin, alpha): enables, IBA
- Lyz3 (lysozyme 3): enables, IEA
- Lyg2 (lysozyme G-like 2): enables, IEA; IBA; ISO
- Spaca3 (sperm acrosome associated 3): enables, IEA
- Lyz2 (lysozyme 2): enables, IDA PMID:12411294; IEA; IBA; ISO
- Lyz1 (lysozyme 1): enables, IEA; IBA; ISO
- Lyzl4 (lysozyme-like 4): enables, IEA

Genes annotated directly: enables, IEA; IBA (4):
Spaca5, Lyzl6, Lyzl1, Lyg1
